# syndromic X-linked intellectual disability Siderius type

Organism: Homo sapiens
Source: DISEASES (Jensen lab), knowledge channel; confidence from 1 to 5

A syndromic X-linked intellectual disability characterized by mild to moderate intellectual disability, long face and a broad nasal tip with in some cases cleft lip/palate, preaxial polydactyly and cryptorchidism that has material basis in mutation in the PHF8 gene on chromosome Xp11.22.

Genes annotated directly (1):
- PHF8 (PHD finger protein 8): confidence 5, MedlinePlus

Identifier: DOID:0060812
Synonyms: MRXSSD; PHF8-related condition; Siderius Hamel syndrome; Siderius X-linked mental retardation syndrome; syndromic X-linked intellectual developmental disorder, Siderius type; syndromic X-linked mental retardation, Siderius type
Parent terms: is a syndromic X-linked intellectual disability; is a X-linked recessive disease; is a syndrome
